Meckel syndrome 8
Xenopus laevis, Alliance of Genome Resources disease annotations

A Meckel syndrome that has material basis in an autosomal recessive mutation of the TCTN2 gene on chromosome 12q24.31.

Identifier: DOID:0070122
Synonyms: Meckel-Gruber syndrome, type 8; Meckel syndrome type 8; MKS8
Parent terms: is a Meckel syndrome
Evidence codes: IEA electronic annotation

Associated genes (1):
- tctn2.L (tectonic family member 2 L homeolog): implicated via orthology, IEA based on TCTN2 (Hsa)
